MAGEC3 (Homo sapiens): relations recorded in curated interaction databases

MAGEC3 interacts with APPL1 (IntAct/BioGRID) [PMID 25814554]; CFTR (IntAct) [PMID 35156780]; CRK (IntAct/BioGRID) [PMID 25814554]; DNAJB6 (IntAct) [PMID 32814053]; DR1 (IntAct) [PMID 32814053]; FLNA (IntAct) [PMID 32814053]; GPC5 (IntAct) [PMID 32814053]; GTF3C3 (IntAct) [PMID 32814053]; MDFI (IntAct/BioGRID) [PMID 32296183]; PIAS4 (IntAct) [PMID 32814053]; SNCA (IntAct) [PMID 32814053]; TARDBP (IntAct) [PMID 32814053]; TCF24 (IntAct/BioGRID) [PMID 32296183]; TRIM23 (BioGRID) [PMID 35844135]; TRIM55 (IntAct/BioGRID) [PMID 31391242]; TRIM63 (IntAct/BioGRID) [PMID 31391242].